# protein-lysine N-methyltransferase activity (GO:0016279)

Organism: Mus musculus
Source: miEAA, GO Annotations indirect mature

microRNAs (50):
- mmu-miR-149-5p
- mmu-miR-466l-3p
- mmu-miR-1927
- mmu-miR-150-5p
- mmu-miR-466p-3p
- mmu-miR-92a-3p
- mmu-miR-882
- mmu-miR-342-3p
- mmu-miR-466d-3p
- mmu-miR-1896
- mmu-miR-214-3p
- mmu-miR-5125
- mmu-miR-3473a
- mmu-miR-466e-3p
- mmu-miR-377-3p
- mmu-miR-26a-5p
- mmu-miR-5127
- mmu-miR-466m-3p
- mmu-miR-465a-5p
- mmu-miR-466o-3p
- mmu-miR-466a-3p
- mmu-miR-136-5p
- mmu-miR-3064-5p
- mmu-miR-5116
- mmu-miR-541-5p
- mmu-miR-137-3p
- mmu-miR-297b-3p
- mmu-miR-467g
- mmu-miR-466b-3p
- mmu-miR-129-1-3p
- mmu-miR-410-3p
- mmu-miR-185-5p
- mmu-miR-465b-5p
- mmu-miR-34b-5p
- mmu-miR-582-5p
- mmu-miR-19b-3p
- mmu-miR-1b-5p
- mmu-miR-24-3p
- mmu-miR-3470a
- mmu-miR-466c-3p
- mmu-miR-301b-3p
- mmu-miR-465c-5p
- mmu-miR-3087-3p
- mmu-miR-344d-3p
- mmu-miR-129-2-3p
- mmu-miR-3085-3p
- mmu-miR-875-5p
- mmu-miR-7b-5p
- mmu-miR-344e-3p
- mmu-miR-3110-5p
